GO term: inositol bisphosphate phosphatase activity
Species: Bos taurus
Database: Gene Ontology annotations
Description: Catalysis of the reaction: myo-inositol bisphosphate + H2O = myo-inositol phosphate + phosphate.
Identifier: GO:0016312
Parent terms: is a inositol phosphate phosphatase activity
Child terms with annotated genes: inositol-1,4-bisphosphate 1-phosphatase activity (2)
Aspect: molecular function
Evidence codes: IEA electronic annotation

Genes annotated directly (1):
- INPP5K (inositol polyphosphate-5-phosphatase K): enables, IEA

Further genes annotated to more specific terms (2):
INPP1, BPNT1
